# GO0042278 purine nucleoside metabolic process

Organism: Mus musculus
Source: miEAA, miRWalk GO mature

microRNAs (1):
- mmu-miR-149-5p
